Organism: Homo sapiens
Source: Harmonizome dataset GeneRIF Biological Term Annotations
Set type: biological term
Association: gene-biological term associations from literature-supported statements describing functions of genes
Measurement: association by literature curation

Genes (49):
ANKH, BGLAP, TGFBR2, MATN3, DLL3, THSD7A, CYP19A1, ACE, ALPL, FTCDNL1, BMPER, LFNG, SEMA7A, HES7, COL1A1, COMT, SPP1, TBXT, PLCL1, ESR1, COL5A2, CHST3, CER1, FBN1, LHX3,
SOST, TGFB1, ACAN, APOE, SERPINE1, POSTN, SLC35A3, FGFR3, PTH, VDR, FLNB, NCOA3, HSPG2, ADIPOQ, GDF6, GHR, LEPR, MTHFR, FGF23, B3GLCT, FGF18, CRP, NEWENTRY, FOXP3

Gene list: vertebral
